Phenotype: abnormal vitelline vein morphology
Species: Mus musculus
Database: Mouse Genome Informatics, Mammalian Phenotype annotations of single-gene genotypes
Description: any structural anomaly of the paired veins that carry blood from the yolk sac back to the embryo
Identifier: MP:0010666
Synonyms: abnormal omphalomesenteric vein morphology
Parent terms: is a abnormal vitelline vasculature morphology; is a abnormal vein development
Child terms with annotated genes: abnormal vitelline vein connection (16); abnormal vitelline vein topology (22)

Genes whose perturbation gives this phenotype (3):
- Cd2bp2 (CD2 cytoplasmic tail binding protein 2): Cd2bp2<tm1.2Tbh>/Cd2bp2<tm1.2Tbh> PMID:26082520
- Mrtfb (myocardin related transcription factor B): Mrtfb<Gt(RRJ478)Byg>/Mrtfb<Gt(RRJ478)Byg> PMID:17183527
- Vegfa (vascular endothelial growth factor A): Vegfa<tm1Gne>/Vegfa<+> PMID:8602242

Further genes annotated to more specific terms (31):
1700067K01Rik, Adamts3, Atg16l1, Atp11a, B9d2, Cbx6, Celf4, Chst11, Chtop, Cmip, Cog6, Coro1c, Crim1, H13, Ltap1, Morc2a, Nxn, Pdzk1, Polb, Prmt7, Prrc2b, Psph, Rala, Rpgrip1l, Setd5,
Sh3pxd2a, Slc25a20, Traf6, Trim45, Xpnpep1, Zmynd11
